Organism: Homo sapiens
Source: ChEA3 tissue library, other lower GI
Content: genes co-expressed with the factor in samples of this tissue

Co-expressed genes (300):
ZNF726, DNAL1, EPC1, POLK, MYO3B, ZNF529, DNAI4, ATXN3, RBMXL1, AGBL3, SSTR2, RNF32, ZNF100, ATP6AP1L, FCF1, ZNF487, FRA10AC1, KRT8P1, AC005281.1, ZNF708, PGBD4, ZNF573, ZC3H6, ZNF738, WHAMMP3,
CEP83, FAM227B, LLPH, MOCS3, ZNF605, NUDT6, CNTLN, IMMP1L, ZCWPW2, HYAL4, DNAAF10, ZNF546, TLCD5, SLC35G2, PLEKHD1, RP11-722G7.1, C12orf60, FBXO22, ZNF714, DRC8, ZFP14, ZNF493, ZNF431, RBM48, ZNF701,
ZNF429, ZNF891, ZNF846, SENP7, GLIPR1L2, ZNF345, ARL17B, ZNF836, UBE2Q2P2, RP11-597D13.7, ODF2L, RWDD3, KIF3A, TCTN2, CWC22, ZNF568, ATG14, DYDC1, MED17, PTGR2, IFT81, RRP15, CRPPA, CEP290, ZNF793,
CTD-2026D20.3, TEX9, CTDSPL2, LARP7, CDKL4, TOGARAM2, DDX46, ZNF813, DTD2, ZNF506, ZNF774, NDUFAF6, HAUS2, SPEF2, FYB2, PPHLN1, SUZ12P1, ANKRD26, ARID4B, RP11-646I6.3, MTFMT, QTMAN, EP400P1, DPY19L2P2, LINS1,
DBR1, OLA1P3, PRR13P5, SMIM14, SLFN12, EPB41L4A, RPGRIP1L, IRAK1BP1, TRIM13, RP11-313J2.1, LSM8, ZNF675, LMX1B, AMN1, SMIM8, IQCH, GPR137C, CFAP47, DYNC1I1, CYP4F8, PRP4K, CD3G, ZNF626, CCDC62, HEY1,
ZNF26, ZNF667, LYRM7, Z97634.3, NRG4, FBXO24, CA5B, SPATA31G1, KRABD4, GPATCH2, ZNF43, ZNF525, CDC40, ZNF14, RXYLT1, HEMK2, COA1, TCEA1P4, AC016712.1, TPTE2P2, TTC5, NSUN6, FAM153A, HHAT, CORIN,
TDG, CROCCP3, HNRNPA1P54, ZNF114, BICD1, CCDC122, KCNJ6, CFAP58, GOLGA2P11, GPALPP1, RP11-362F19.2, AP4S1, ZNF595, ATAD5, LRRC58, KRR1, FZD3, MACROD2, ZNF616, FER1L5, NOL8, ASB14, SPATA1, CFAP92, RBM43,
ZNF397, ZNF713, USP8, KHDC1, CTB-85P21.1, CDKL1, PCLAF, CEP112, U2SURP, POC5, CEP57L1, PHIP, SUGT1P3, LRRC74B, CCDC148, ALG11, ZNF347, PPIL4, LRRC37A, ZNF737, NXNL2, RAD9B, HINT3, GDPGP1, ZNF471,
BMPR1B, GTF2H2, ZNF37A, FAM221A, NAA15, YPEL1, AC136289.1, ADCY10P1, ALOX12P2, RP11-619A10.1, STK32A, CCDC66, SHPRH, CCDC15, ZNF566, GOLGA8K, RP11-484L7.1, RSF1, IPO5P1, ZNF665, ZNF85, ZNF430, BLACE, ZNF969P, ST8SIA5,
CCDC91, MAK, STK31, RBM28, CTD-2245F17.3, LRRC37B, CAMKMT, RPL23AP82, RP11-504P24.3, STK3, KLRD1, AASDH, ZBTB43, DMAC2L, RP11-176H8.1, PCDHB1, SFXN2, SCN1A, ZBTB8A, THAP5, MPHOSPH6, ABRAXAS1, RP11-49C9.2, ZNF677, TSPAN19,
NEMF, ERCC8, EDRF1, CFAP69, DTHD1, PMS1, VGLL1, ZNF680, ZNF197, UTP11, FPGT-TNNI3K, GEMIN6, DIS3L, METTL6, CFAP70, EXOSC8, SREK1, HUS1, SANBR, BDP1, ZNF169, ZNF674, FBXL13, SNAPC1, LEPROTL1,
NEK1, RBMX, L3MBTL3, PPFIA1, DLEU1, KRT19P2, RBM25, KRT8P39, OSGEPL1, TSGA10, GKAP1, CRLF3, CLHC1, POTEC, SLC16A12, DPPA2P4, ZNF544, HERC2P5, MPV17L, SIAH3, HMGB1, TPTEP1, CEBPZOS, TRMT9B, SPDYA

Transcription factor: ZNF208 (zinc finger protein 208)
